Organism: Rattus norvegicus
Source: Rat Genome Database disease ontology annotations
Evidence codes: ISO sequence orthology

Genes annotated directly (1):
- Fgf10 (fibroblast growth factor 10): ISO from CTD; ISO from OMIM; ISO from ClinVar PMID:15654336

Disease: aplasia of lacrimal and salivary glands
A syndrome characterized by irritable eyes, epiphora, xerostomia, variable aplasia or hypoplasia of the lacrimal, parotid, submandibular, and sublingual glands, and absence of the lacrimal puncta that has material basis in heterozygous mutation in the FGF10 gene on chromosome 5p12.
Identifier: DOID:0111549
Synonyms: ALSG; congenital absence of lacrimal puncta and salivary glands
Parent terms: is a autosomal dominant disease; is a salivary gland disease; is a lacrimal apparatus disease; is a syndrome
